# MP:0009926 decreased transitional stage T2 B cell number

Organism: Mus musculus
Source: Enrichr library MGI Mammalian Phenotype 2017
Set type: genes associated with a phenotype

Genes (11):
Akap13 Arid3a Atp11c Bcl3 Cd22 Hax1 Igh-J Kdelr1 Nfkbia Sppl2a Syk
